positive regulation of dendritic spine morphogenesis
Canis lupus familiaris, Gene Ontology annotations

Any process that increases the rate, frequency, or extent of dendritic spine morphogenesis, the process in which the anatomical structures of a dendritic spine are generated and organized. A dendritic spine is a protrusion from a dendrite and a specialized subcellular compartment involved in synaptic transmission.

Identifier: GO:0061003
Parent terms: is a positive regulation of neuron projection development; is a positive regulation of dendrite morphogenesis; is a positive regulation of dendritic spine development; is a regulation of dendritic spine morphogenesis
Regulates: positively regulates dendritic spine morphogenesis
Aspect: biological process
Evidence codes: IEA electronic annotation

Genes annotated directly: involved in, IEA (4):
CUX2, CAPRIN1, CAPRIN2, DBNL
